Relations of Homo sapiens GPN1 in curated interaction databases, through Pathway Commons

GPN1 interacts with A2ML1 (BioGRID) [PMID 33961781]; AGFG1 (BioGRID) [PMID 22863883]; ALAD (BioGRID) [PMID 22863883]; ARK2N (BioGRID) [PMID 22863883]; ARMCX3 (BioGRID) [PMID 17643375]; BICD2 (BioGRID) [PMID 28718761]; BRCA1 (BioGRID) [PMID 22990118]; CBS (BioGRID) [PMID 22863883]; CCNF (BioGRID) [PMID 33729478]; CCT4 (BioGRID) [PMID 17643375]; CCT5 (BioGRID) [PMID 17643375]; CCT6A (BioGRID) [PMID 17643375]; CCT8 (BioGRID) [PMID 17643375]; CDK19 (BioGRID) [PMID 22939629]; CLEC16A (BioGRID) [PMID 36538041]; CRCP (BioGRID) [PMID 33961781]; CRTAP (BioGRID) [PMID 22863883]; CSNK2A1 (IntAct/BioGRID) [PMID 22113938]; CUL3 (IntAct/BioGRID) [PMID 21145461, 35563538]; CUL5 (IntAct/BioGRID) [PMID 21145461]; DBNL (BioGRID) [PMID 22863883]; DDB1 (BioGRID) [PMID 17643375]; DYNC1LI1 (BioGRID) [PMID 28718761]; EFTUD2 (BioGRID) [PMID 17643375]; EGLN3 (BioGRID) [PMID 26972000].
GPN1 interacts with FAM168A (BioGRID) [PMID 33961781]; FHIP2B (IntAct) [PMID 34882091]; GON7 (BioGRID) [PMID 22863883]; GPN2 (IntAct/BioGRID) [PMID 26186194, 28514442, 32296183, 32985767, 33961781]; GPN3 (IntAct/BioGRID) [PMID 17643375, 24981860, 25241168, 26186194, 28514442, 32985767 and 1 more]; HNRNPD (BioGRID) [PMID 17643375]; HNRNPH1 (BioGRID) [PMID 17643375]; HNRNPH2 (BioGRID) [PMID 17643375]; HNRNPU (BioGRID) [PMID 17643375]; HOOK2 (IntAct) [PMID 34882091]; HSP90AB1 (BioGRID) [PMID 17643375]; HSPA1A (BioGRID) [PMID 32687490]; HSPA1B (BioGRID) [PMID 32687490]; HSPA7 (BioGRID) [PMID 32687490]; HSPA8 (BioGRID) [PMID 17643375]; HSPA9 (BioGRID) [PMID 17643375]; HSPBP1 (BioGRID) [PMID 22863883]; KPNA2 (BioGRID) [PMID 17643375]; LMO2 (IntAct/BioGRID) [PMID 28514442, 33961781]; LRRC20 (BioGRID) [PMID 33961781]; MAPK6 (IntAct/BioGRID) [PMID 26972000]; MBD2 (BioGRID) [PMID 12588985]; MED1 (BioGRID) [PMID 24981860]; MED17 (BioGRID) [PMID 17643375]; MYZAP (BioGRID) [PMID 24981860, 26186194, 28514442, 33961781].
GPN1 interacts with NBEAL2 (IntAct) [PMID 29187380]; OGT (BioGRID) [PMID 22863883]; P3H1 (BioGRID) [PMID 22863883]; PFDN2 (BioGRID) [PMID 33961781]; PHKA2 (BioGRID) [PMID 17643375]; PHRF1 (BioGRID) [PMID 32460013]; PIH1D1 (IntAct/BioGRID) [PMID 17643375, 28514442, 28515276, 33961781]; PLEKHA4 (BioGRID) [PMID 31091453]; PML (BioGRID) [PMID 34795231]; POLR1A (IntAct/BioGRID) [PMID 26496610, 33961781]; POLR1B (BioGRID) [PMID 33961781]; POLR1C (BioGRID) [PMID 33961781, 35271311]; POLR1D (BioGRID) [PMID 33961781, 35271311]; POLR1E (BioGRID) [PMID 33961781]; POLR1G (BioGRID) [PMID 33961781]; POLR2A (BioGRID) [PMID 17643375, 24981860, 33961781]; POLR2B (BioGRID) [PMID 17643375, 24981860, 32985767, 33961781, 35271311]; POLR2C (BioGRID) [PMID 24981860, 33961781, 34079125, 35271311]; POLR2D (BioGRID) [PMID 24981860, 33961781]; POLR2E (IntAct/BioGRID) [PMID 24981860, 33961781, 35271311]; POLR2F (IntAct/BioGRID) [PMID 26496610, 33961781]; POLR2G (IntAct/BioGRID) [PMID 24981860, 26186194, 26496610, 28514442, 33961781]; POLR2H (BioGRID) [PMID 24981860]; POLR2I (BioGRID) [PMID 24981860]; POLR2J (BioGRID) [PMID 17643375, 24981860, 33961781, 35271311].
GPN1 interacts with POLR2K (BioGRID) [PMID 35271311]; POLR2L (BioGRID) [PMID 33961781]; POLR2M (IntAct/BioGRID) [PMID 24981860, 26186194, 28514442, 33961781]; POLR3A (BioGRID) [PMID 17643375, 33961781]; POLR3B (BioGRID) [PMID 17643375, 33961781, 35271311]; POLR3D (BioGRID) [PMID 33961781]; POLR3E (IntAct/BioGRID) [PMID 17643375, 26496610, 33961781]; POLR3H (BioGRID) [PMID 33961781]; POLR3K (BioGRID) [PMID 33961781]; PPME1 (BioGRID) [PMID 22863883]; PPP2R5B (BioGRID) [PMID 33961781]; PUF60 (BioGRID) [PMID 17643375]; RECQL4 (BioGRID) [PMID 29229926]; RICTOR (BioGRID) [PMID 35973513]; RPAP1 (BioGRID) [PMID 17643375, 32985767, 33961781]; RPAP2 (IntAct/BioGRID) [PMID 17643375, 24981860, 32296183, 33961781, 35271311]; RPAP3 (BioGRID) [PMID 17643375]; RPRD1A (BioGRID) [PMID 24981860, 33961781]; RPRD1B (IntAct/BioGRID) [PMID 24981860, 28514442, 33961781]; RPRD2 (BioGRID) [PMID 24981860]; RUVBL1 (BioGRID) [PMID 17643375]; S100A9 (BioGRID) [PMID 33961781]; SCAF1 (BioGRID) [PMID 24981860]; SCAF4 (BioGRID) [PMID 24981860]; SERPINB4 (BioGRID) [PMID 33961781].
GPN1 interacts with SOX2 (IntAct/BioGRID) [PMID 23667531]; SURF2 (BioGRID) [PMID 22863883]; TCOF1 (BioGRID) [PMID 17643375]; TCP1 (BioGRID) [PMID 17643375]; TMEM183A (BioGRID) [PMID 33961781]; TRIM67 (BioGRID) [PMID 36215168]; UBC (BioGRID) [PMID 16196087]; URI1 (BioGRID) [PMID 17643375]; UXT (BioGRID) [PMID 33961781]; WDR48 (IntAct/BioGRID) [PMID 19615732]; WWP1 (BioGRID) [PMID 33961781]; WWP2 (BioGRID) [PMID 25071155, 31048545, 33961781]; XPA (IntAct/BioGRID) [PMID 11058119]; XPO1 (BioGRID) [PMID 26673895]; XRCC3 (IntAct/BioGRID) [PMID 26496610]; YAP1 (BioGRID) [PMID 30472188]; ZBED1 (IntAct/BioGRID) [PMID 16189514]; ZRANB1 (BioGRID) [PMID 35944360].